Organism: Mus musculus
Source: Gene Ontology annotations
Aspect: molecular function
Evidence codes: IBA biological aspect of ancestor; IDA direct assay; IEA electronic annotation; ISO sequence orthology; ISS sequence or structural similarity

Genes annotated directly (19):
- Adap1 (ArfGAP with dual PH domains 1): enables, IBA; ISO; IEA
- Adap2 (ArfGAP with dual PH domains 2): enables, ISO; ISS; IBA; IEA
- Arap1 (ArfGAP with RhoGAP domain, ankyrin repeat and PH domain 1): enables, IEA; ISS; IBA; ISO
- Arap2 (ArfGAP with RhoGAP domain, ankyrin repeat and PH domain 2): enables, IEA; IBA; ISO
- Arap3 (ArfGAP with RhoGAP domain, ankyrin repeat and PH domain 3): enables, IEA; IBA; ISO
- Asap1 (ArfGAP with SH3 domain, ankyrin repeat and PH domain1): enables, IDA PMID:10734117
- Cyth3 (cytohesin 3): enables, IDA PMID:11001876; IDA PMID:9072969; IEA; ISO
- Gab2 (growth factor receptor bound protein 2-associated protein 2): enables, IDA PMID:16456001
- Hcn1 (hyperpolarization activated cyclic nucleotide gated potassium channel 1): enables, ISO; IEA
- Irgm1 (immunity-related GTPase family M member 1): enables, IDA PMID:19620982
- Myo10 (myosin X): enables, ISS; IBA
- Myo1g (myosin IG): enables, IDA PMID:23038771
- Nrgn (neurogranin): enables, ISO; IEA
- Pirt (phosphoinositide-interacting regulator of transient receptor potential channels): enables, IDA PMID:18455988
- Pla2g4e (phospholipase A2, group IVE): enables, IDA PMID:24413173
- Plekhb2 (pleckstrin homology domain containing B2): enables, IEA
- Rag2 (recombination activating gene 2): enables, IDA PMID:15964836
- Rs1 (retinoschisis (X-linked, juvenile) 1 (human)): enables, IDA PMID:17325137
- Zfyve1 (zinc finger, FYVE domain containing 1): enables, IBA; IEA; ISO

Genes annotated directly: enables, ISO (7):
- Dnm1 (dynamin 1)
- Anxa8 (annexin A8)
- Washc2 (WASH complex subunit 2)
- Arhgap9 (Rho GTPase activating protein 9)
- Npm1 (nucleophosmin 1)
- Zfyve16 (zinc finger, FYVE domain containing 16)
- Inppl1 (inositol polyphosphate phosphatase-like 1)

Genes annotated directly: enables, ISS; ISO (4):
Fundc2 Kif16b Myo1b Pard3

Genes annotated directly: enables, IEA; ISO (6):
- Gbf1 (golgi-specific brefeldin A-resistance factor 1)
- Akt1 (Akt serine/threonine kinase 1)
- Dapp1 (dual adaptor for phosphotyrosine and 3-phosphoinositides 1)
- Commd1 (COMM domain containing 1)
- Btk (Bruton agammaglobulinemia tyrosine kinase)
- Hip1r (huntingtin interacting protein 1 related)

Genes annotated directly: enables, ISS; IEA; ISO (10):
Fermt2 Phlda3 Ogt Mapkap1 Racgap1 Iqgap1 Obscn Jph2 Iqgap2 Fchsd2

GO term: phosphatidylinositol-3,4,5-trisphosphate binding
Binding to phosphatidylinositol-3,4,5-trisphosphate, a derivative of phosphatidylinositol in which the inositol ring is phosphorylated at the 3', 4' and 5' positions.
Identifier: GO:0005547
Synonyms: PIP3 binding
Parent terms: is a anion binding; is a phosphatidylinositol phosphate binding
